# CCHCR1

Organism: Homo sapiens
Source: Enrichr library BioPlex 2017
Set type: proteins that physically interact with the named protein or belong to its complex
Resource: http://bioplex.hms.harvard.edu/

Genes (14):
WASHC3, CETN1, NEFM, COG6, NDEL1, LTBR, CCDC183, DTNBP1, SNAP29, STX11, MAGEA10, IQCC, SCOC, EXOC1
